PMC2659375__F2
Homo sapiens, Harmonizome dataset PFOCR Pathway Figure Associations 2023

MET as a target for treatment of chest tumours (Pathway Figure Optical Character Recognition, )

Study: PMC2659375
Link: https://pfocr.wikipathways.org/figures/PMC2659375__F2.html
Set type: pathway

Genes (7):
- CDC42 (cell division cycle 42)
- GAB1 (GRB2 associated binding protein 1)
- GRB2 (growth factor receptor bound protein 2)
- MET (MET proto-oncogene, receptor tyrosine kinase)
- PXN (paxillin)
- RHO (rhodopsin)
- SRC (SRC proto-oncogene, non-receptor tyrosine kinase)
